Organism: Candidozyma auris
Source: Gene Ontology annotations
Aspect: molecular function
Evidence codes: IEA electronic annotation

Genes annotated directly (2):
- B9J08_000075: enables, IEA
- CJI97_000080: enables, IEA

GO term: IMP dehydrogenase activity
Catalysis of the reaction: inosine 5'-phosphate + NAD+ + H2O = xanthosine 5'-phosphate + NADH + H+.
Identifier: GO:0003938
Parent terms: is a oxidoreductase activity, acting on the CH-OH group of donors, NAD or NADP as acceptor
